# Immune cells, Kidney

Organism: Homo sapiens
Source: singleCellBase
Tissue: Kidney

Markers, PMID 31265809 (3):
IL1B, LYZ, PTPRC

Markers, PMID 31604275 (1):
PTPRC

Markers, PMID 31604275 (1):
HLA-DRA

Subtypes: Pan immune (common leukocyte Ag); Mononuclear phagocytes, B cell
Papers: In Vivo Developmental Trajectories of Human Podocyte Inform In Vitro Differentiation of Pluripotent Stem Cell-Derived Podocytes | Spatiotemporal immune zonation of the Human kidney
